hsa-miR-185
Homo sapiens, Harmonizome dataset TargetScan Predicted Conserved microRNA Targets

Link: http://www.targetscan.org/cgi-bin/targetscan/vert_70/targetscan.cgi?mirg=hsa-miR-185
Set type: microRNA
Association: target gene-microRNA associations predicted using conserved miRNA seed sequences
Measurement: association by computational motif search

Genes (313):
ATP6V1F, RFLNA, RERE, ZNF664-RFLNA, RAB35, NRSN1, SORL1, SGMS1, SEC22A, CFAP44, SMG7, HIC2, PHF7, PCDHA3, PCDH9, PAK6, PCDHA13, PCDHA12, PCDHA11, PCDHA10, EIF4B, PCDHA2, PCDHA7, PRELID3B, PCDHAC2,
PCDHAC1, PCDHA9, PCDHA5, PCDHA1, PCDHA8, PCDHA6, SEL1L3, SLC25A15, PCDHA4, MSI1, SYNM, YIPF1, SIK3, ANKRD34A, TMEM182, NETO1, TEAD1, ALX3, CA10, RSBN1, TOX3, DNMT1, FAM222A, GABARAP, PCDH10,
HP1BP3, SDHC, PRKAR2A, PTPRE, ZNF280C, CTSK, TARP, LAMP5, CNTD1, VIPAS39, PARS2, PAK5, DLC1, ADGRB1, KLK5, TCF12, TAPBP, CASP14, ATG101, FAM114A1, SOX13, SCARB1, ZNF236, EPHB2, ABCC1,
FBXL20, VEGFA, MAP4, FAM76A, ELOVL4, SLC16A2, ABCG4, SIX3, BSN, RIC8B, THTPA, RETREG3, ELK1, KLC1, PITPNA, FAM219A, THSD7A, STXBP5L, CSMD2, CCP110, OSBP2, IGFBP5, GEMIN8, PLEKHF1, KALRN,
AMIGO2, ZCCHC3, YWHAG, MEX3A, LARP1, EMC10, HOOK3, NCOA2, ATP8B1, PTCHD1, EDA, CAMK1G, ENC1, ADGRL1, CABP4, FLJ45513, SLA2, RAB14, LPCAT3, TCF7, LBH, MNT, KCNAB2, APBA1, CTSE,
KIAA1328, ZFP1, NMNAT2, CNPY4, DTX3, IGF2R, TJP1, ARF3, CACNA1E, GPR61, HDDC2, MID2, CALN1, PHLDB1, UNC5C, FAM228A, SF1, DTX3L, VPS53, GSK3B, MINAR1, CORO2B, CBX5, TBX19, ST8SIA2,
TMC5, FNDC5, PBX1, JCHAIN, KCNN3, SLC37A2, UHMK1, PHLPP2, ZNF385A, NFIX, C1orf122, GNG12, LRRC8E, SPTBN4, PBX2, SAR1A, PADI2, ESAM, LINC01588, MAPK14, LRFN1, SSBP2, LRTM2, THRA, STXBP4,
SMG5, IKZF4, CPEB2, GPAT4, HAUS5, LRRC15, WSCD2, MYO18A, MAP3K13, SYT2, EYA3, VANGL2, DYNLL2, RAB3B, FAIM2, STAC2, MAPRE2, LIMS2, PAFAH1B2, CROCC, VWA5B2, BCAT2, LUZP1, SYT11, RNF26,
CARMIL3, KDM5C, GPX8, EFNB1, KLF14, ATAT1, CCDC43, SMARCC2, PHYHIP, PALM2AKAP2, FAM53B, RHOG, DAB2IP, RNF8, PCGF2, RIMOC1, GRM6, APOBEC4, TANC2, PLEKHA8, BCL2L15, IP6K1, UNC45B, MATCAP1, SLC24A4,
MORN4, PAPPA, PAX7, CYP4V2, BCL2L2, CHRNA10, CLDN11, ARHGEF1, TMEM233, TMEM121B, C2CD2L, NEUROD2, TPM3, CCNL2, DNAJC25, HIF3A, CSNK1D, DELE1, ATXN7L3, STX1B, PSME3, PABPC1L2A, SLC6A17, MRPL22, LCLAT1,
GNA13, CADM4, GRIA1, NPAS4, SBK1, EBF1, TRIM67, EPB41L1, RPRD2, E2F6, RBBP4, FAXC, FURIN, PRX, PLA2G2F, DOC2A, ST7L, KDM2A, ZNF740, RANBP10, RREB1, CACNA2D2, ST6GAL2, TM9SF4, TBC1D20,
MFRP, CAMK2D, DGKB, KLHL3, C10orf105, ATXN1L, URM1, MYBL1, GPR26, ANKRD52, BAZ2A, NFIB, ANKFY1, PDK3, MIEF1, FOSL2, ENAH, GPR12, SYNGAP1, AGO1, LCOR, BEND3, XYLT1, DRP2, DNAJB2,
SAMD12, BMF, CNTN2, SAP30L, SLC39A14, NDST1, PAG1, SLC24A2, RIMS4, GATAD2B, DLG2, SLC12A5, ELAVL3
